# GOBP_REGULATION_OF_SYNAPSE_MATURATION

Organism: Mus musculus
Source: MSigDB 2026.2.Mm, GO biological process

regulation of synapse maturation

Members (33):
C1ql2 Ywhaz Nrxn1 Sdc2 Camk2b Clstn1 Fgf7 Disc1 Mdga1 Nefl Cntnap1 Cdc20 Reln Sema7a Neurod2 Nrn1 Nrg2 Igsf9 Vps35 Adgrb3 Rock1 Nfatc4 Dlgap4 Anapc2 Snx27
Arhgef15 Neurl1a Rock2 Dab1 Mdga2 Dab2ip Ago2 Fgf22

Exact source: GO:0090128
